# tubulin complex assembly

Organism: Aspergillus nidulans FGSC A4
Source: Gene Ontology annotations
Aspect: biological process
Evidence codes: IBA biological aspect of ancestor; IEA electronic annotation

The aggregation and bonding together of alpha- and beta-tubulin to form a tubulin heterodimer.

Genes annotated directly (4):
- ANIA_04033 (putative prefoldin subunit 2): involved in, IEA
- ANIA_06176 (putative tubulin-specific chaperone Rbl2): involved in, IBA; IEA
- ANIA_04602 (tubulin-binding prefolding complex subunit PAC10): involved in, IBA
- ANIA_00108 (tubulin-specific chaperone D): involved in, IEA

Further genes annotated to more specific terms (3):
ANIA_05531, ANIA_05116, ANIA_03022

Identifier: GO:0007021
Synonyms: tubulin assembly
Parent terms: is a protein-containing complex assembly
Child terms with annotated genes: post-chaperonin tubulin folding pathway (5)
